microRNA set: GO0060054 positive regulation of epithelial cell proliferation involved in wound healing
Species: Homo sapiens
Database: miEAA, miRWalk GO mature

microRNAs (14):
- hsa-miR-1-3p
- hsa-miR-122-5p
- hsa-miR-124-3p
- hsa-miR-128-3p
- hsa-miR-145-5p
- hsa-miR-155-5p
- hsa-miR-15b-5p
- hsa-miR-16-5p
- hsa-miR-18a-5p
- hsa-miR-192-5p
- hsa-miR-215-5p
- hsa-miR-335-5p
- hsa-miR-484
- hsa-miR-940
